Relations of Homo sapiens SSBP4 in MSigDB transcription factor motif sets, through Pathway Commons

SSBP4 has its expression controlled by AHR; ETS2; MEIS1; NRF1; PAX4; SPI1; STAT1; STAT5B; TCF3; ZBTB14; ZEB1.